Transcription factor: PAX5 (paired box 5)
Species: Homo sapiens
Database: ChEA3 tissue library, cervix
Content: genes co-expressed with the factor in samples of this tissue

Co-expressed genes (300):
DOK2, GRIA4, MIR9-1HG, CELF5, SLC25A48, GPR35, AC008686.1, ZNF66, RPS2P45, OPRK1, CTD-2062F14.2, LRRC37A, SERAC1, AC091493.1, SPATA4, LRRC4C, MYO3B, ADRB1, MS4A10, RPS3AP46, DCLRE1C, IL1RAPL1, UBTFL11, LLNLF-187D8.1, TBR1,
ENPP1, USF1, CD3G, GCM1, DPP6, PPIL6, ELAVL3, RP11-325O24.5, CDKL1, AC083899.1, BTBD7P1, GPM6B, SLC26A4, KCNMB4, HMGN1P14, ZNF333, ANKS4B, CACNA1E, NIFKP4, FAM76A, GNPTAB, POU2F3, ABC7-42418200C9.1, RP11-638L3.4, CT45A9,
HABP2, OR2A2, CT45A8, SYCP3, ZNF683, DNAJB5P1, RNF5P1, RP11-788M5.3, KRT18P36, MYADML, ATP5MC2P4, BCLAF1P2, ADAMTS18, FOXJ1, HMGN1P16, RP1-203P18.1, GAPDHP68, CBX3P9, RPSAP6, AMER3, RAB12, RP4-569D19.5, HMGB3P24, RP11-266L9.1, HTATSF1P1,
EMCN, PDILT, TRIM67, RP11-1021N1.1, AC074141.3, RIPPLY3, IRX2, PPIAL4G, FAM234B, NOVA1, RP11-350G24.2, RP11-820K3.2, CACNA1A, RHD, RP5-928E24.4, FAM124A, SIX3, RP11-475E11.9, ZNF385D, FBXL17, ZSWIM1, ASGR1, FAM110D, LMO3, PPARA,
BAG4, KLHL30, BROX, GNRHR2P1, RND1, F8A2, ARHGAP44, MTX1LP, PSG2, HNF1B, LRRC19, PAK5, RND2, AFMID, SRGAP2B, PDE11A, AC005086.2, RPL7AP66, RP1-34L19.1, U2AF1L4, GLDN, ZC2HC1C, USP27X, CCNDBP1, GLRA1,
SHROOM1, ASPRV1, KLHDC1, GBP1P1, ITGAD, FOXB1, EMX2, GPLD1, SCUBE1, ZNF483, LYPD4, KB-1980E6.2, TPI1P1, GNG3, TCEANC, RIMKLBP1, CELF4, ADAM5, KLK2, ITPRIPL1, RP11-451G4.2, RP11-154D6.2, NOVA2, RP5-994D16.11, ICA1L,
ANKRD13D, DAW1, ZNF792, GDF5, RP11-345J4.3, CTD-2521M24.13, ZNF284, C9orf78, CPEB1, KCNT1, CNDP1, PPM1N, MIGA1, RP11-362F19.2, ABC13-48559800H2.1, FKBP9P1, CTC1, ZNF286B, TRIM72, ZNF570, ZNF578, NUDT4B, NUDT4P2, IPO8P1, SHOX,
SLC25A42, MEMO1, SHANK1, MED15P9, CALHM1, NEUROD1, CTD-2165H16.3, AC004386.4, SYCE1L, AC006509.7, FGF8, SARDH, CACNA1D, SLC60A2P1, SFI1, PCNX2, SPMIP5, SLC36A3, SLC4A1, ZNF688, CEBPZOS, CT55, ALG14, AC002310.17, PIGX,
KLK7, NKX3-1, RP11-628J14.1, ADCY9, RP11-29H23.5, CNR2, WBP2NL, SLC22A2, SLC15A1, RP11-717K11.2, MSX1, CDH4, ATP8A2, MS4A4E, GDPGP1, CCL26, EFR3B, CDH7, SCRG1, RP11-24B13.2, AC013470.6, LIN52, STK31, MIXL1, KBTBD7,
BTN3A2, ZBTB20, MAST3, FOXP2, KLLN, RP11-483G21.3, ERBB3, PMF1-BGLAP, RAB2B, DAPL1, MMACHC, KLHL34, CTD-3105H18.18, MDGA2, GSDMA, SLITRK1, COMP, GSG1L, CCNC, MUC17, SULT1A1, PARD6B, AC000367.1, CNKSR2, STAG2,
RSRC1, RP11-484L7.1, RP11-354K4.1, NEK5, ZNF75A, RP11-288C17.1, DNAH2, RP11-349N19.2, SH3GL3, RBM43, MOGAT3, DPF3, TSPOAP1, PRR15L, HNF4A, METTL16, AICDA, TIPE1, POPDC2, ZNF514, PCDH9, GPATCH2, BCL10, SLC41A2, CFAP157,
GFAP, KXD1, SUMO4, ZNF610, TTC39C, CD180, C16orf54, ZNF546, FAM178B, FAM149A, SLC35G5, PRCP, RBFOX3, ZSCAN4, IL12RB1, ZNF285, EIF4BP7, CDC42SE1, ZNF280B, RBM23, CNGB1, SLC5A5, PCDHGB6, TLK1, GPR83
